Organism: Homo sapiens
Source: Enrichr library BioPlex 2017
Set type: proteins that physically interact with the named protein or belong to its complex
Resource: http://bioplex.hms.harvard.edu/

Genes (24):
PSMD14, PSMD10, PSMD7, PSMD11, CCDC74B, PSMD3, PSMC6, UCHL5, PSMC4, PSMD2, PSMD5, PSMC1, PSMC5, PSMC2, CCDC92, PIPSL, PSMC3, PSMD4, BAG1, PSMD8, PSMD12, PSMD13, PSMD6, PSMD1

Gene list: ADRM1
